Organism: Homo sapiens
Source: LncTarD

Positively regulated targets (1):
- PCNA (proliferating cell nuclear antigen): Gastric cancer, cell proliferation(+); PMID 31298327

Negatively regulated targets (1):
- EZH1 (enhancer of zeste 1 polycomb repressive complex 2 subunit): Nasopharynx carcinoma, cell proliferation(+); PMID 31589096

Regulator (lncRNA or gene): AK027294
